Organism: Homo sapiens
Source: DisGeNET, all sources
Class: Disease or Syndrome

Score 0.3 or more (3):
- MTOR (mechanistic target of rapamycin kinase)
- TSC1 (TSC complex subunit 1)
- TSC2 (TSC complex subunit 2)

Score below 0.1, mostly text-mined (11):
AKT1, PIK3CA, PIK3CB, PIK3CD, PIK3CG, SMUG1, ANXA1, FANCD2, HMGB1, RHEB, TLR4

Disease: FOCAL CORTICAL DYSPLASIA OF TAYLOR
UMLS: C1846385
